REACTOME_GSK3B_MEDIATED_PROTEASOMAL_DEGRADATION_OF_PD_L1_CD274
Homo sapiens, MSigDB 2026.2.Hs, Reactome pathways

GSK3B-mediated proteasomal degradation of PD-L1(CD274)

Exact source: R-HSA-9929356

Members (44):
ADRM1 BTRC CD274 COPS5 CUL1 GSK3B NEK2 PSMA1 PSMA2 PSMA3 PSMA4 PSMA5 PSMA6 PSMA7 PSMB1 PSMB2 PSMB3 PSMB4 PSMB5 PSMB6 PSMB7 PSMC1 PSMC2 PSMC3 PSMC4
PSMC5 PSMC6 PSMD1 PSMD11 PSMD12 PSMD13 PSMD14 PSMD2 PSMD3 PSMD6 PSMD7 PSMD8 RBX1 RPS27A SEM1 SKP1 UBA52 UBB UBC
